Organism: Homo sapiens
Source: Harmonizome dataset Virus MINT Protein-Viral Protein Interactions
Set type: viral protein
Association: protein-viral protein associations from curated protein interaction studies
Measurement: association by literature curation

Genes (11):
RNF31, PSMA3, EFEMP1, MMRN2, ACTN1, PKM, NCKIPSD, IMMT, PSME3, EFEMP2, TSG101

Gene set: P03233
viral protein derived from Epstein-Barr virus (strain B95-8) (Virus MINT)
